Organism: Caenorhabditis elegans
Source: WormEnrichr library GO Molecular Function AutoRIF
Set type: genes linked to the term through PubMed papers that mention both

Genes (62):
- C38C3.7
- sta-2 (Signal transducer and activator of transcription b)
- F26F2.3 (Transthyretin-like family protein)
- W09C3.4 (putative DNA-directed RNA polymerase III subunit RPC6)
- daf-16 (Forkhead box protein O)
- pmk-1 (Mitogen-activated protein kinase pmk-1)
- nfyb-1 (Nuclear transcription factor Y subunit nfyb-1)
- elt-1 (GATA-type domain-containing protein;Transcription factor elt-1)
- cosa-1 (Cyclin N-terminal domain-containing protein)
- rad-51 (DNA repair protein RAD51 homolog)
- sek-1 (Dual specificity mitogen-activated protein kinase kinase sek-1)
- lin-41 (Protein lin-41)
- col-138 (Nematode cuticle collagen N-terminal domain-containing protein)
- hsp-70 (Heat shock protein 70)
- rol-6 (Cuticle collagen rol-6)
- htp-3 (HORMA domain-containing protein)
- syp-3 (Synaptonemal complex protein 3)
- nhr-25 (Nuclear hormone receptor family member nhr-25)
- clec-70 (C-type lectin domain-containing protein)
- vep-1 (Myb-like domain-containing protein)
- Y47G6A.18 (Golgi phosphoprotein 3 homolog sauron)
- brc-1 (Breast cancer type 1 susceptibility protein homolog;RING-type E3 ubiquitin transferase BRCA1)
- C45B2.2 (Neuropeptide-Like Protein)
- alkb-8 (Fe2OG dioxygenase domain-containing protein)
- hbl-1 (C2H2-type domain-containing protein;Hunchback-like protein)
- C53H9.2 (Large subunit GTPase 1 homolog)
- brap-2 (BRCA1-associated protein homolog 2)
- hsp-16.2 (Heat shock protein hsp-16.2;SHSP domain-containing protein)
- wago-4 (Argonaute protein wago-4)
- atf-7 (Transcription factor atf-7)
- nsy-1 (Mitogen-activated protein kinase kinase kinase nsy-1;mitogen-activated protein kinase kinase kinase)
- hsf-1 (Heat shock transcription factor hsf-1)
- bli-1 (Cuticle collagen bli-1)
- pri-1 (DNA primase small subunit)
- brd-1 (BRCA1-associated RING domain protein 1)
- K08C9.7 (pseudo)
- col-49 (Cuticle collagen 49)
- Y47G6A.19 (Zinc carboxypeptidase A 1)
- sup-26 (RRM domain-containing protein)
- mab-10 (NAB transcription cofactor mab-10)
- rml-5 (NAD(P)-bd_dom domain-containing protein;NAD(P)-binding domain-containing protein)
- mtl-2 (Metallothionein-2)
- lig-4 (DNA ligase IV)
- col-63 (Nematode cuticle collagen N-terminal domain-containing protein)
- mab-3 (Protein male abnormal 3)
- glod-4 (Glyoxalase 1)
- ugt-22 (UDP-glucuronosyltransferase)
- srlf-34 (SXP/RAL-2 family protein Ani s 5-like cation-binding domain-containing protein)
- elt-3 (Transcription factor elt-3)
- lin-29 (C2H2-type domain-containing protein;Zinc finger transcription factor lin-29)
- dpy-28 (Condensin complex subunit 1)
- div-1 (DNA polymerase alpha subunit B)
- spe-9 (Sperm transmembrane protein 9)
- wapl-1 (WAPL domain-containing protein;Wings apart-like protein homolog 1)
- srr-6 (ABC transmembrane type-1 domain-containing protein)
- nhr-247 (Nuclear Hormone Receptor family)
- sir-2.1 (NAD-dependent protein deacetylase sir-2.1)
- pri-2 (DNA primase large subunit)
- smo-1 (Small ubiquitin-related modifier)
- col-38 (Cuticle collagen 38)
- skn-1 (BZIP domain-containing protein;Protein skinhead-1)
- spe-42 (Dendritic cell-specific transmembrane protein-like domain-containing protein)

Set: DNA binding (GO:0003677)
